Transcription factor: IRF3 (interferon regulatory factor 3)
Species: Homo sapiens
Database: ChEA3 tissue library, lymphatic
Content: genes co-expressed with the factor in samples of this tissue

Co-expressed genes (300):
INO80E, DCAF15, SNRNP70, TAFAZZIN, IFFO1, LRCH4, ULK3, XAB2, EML3, RASGRP2, CCDC88B, CCDC61, DAZAP1, HDAC10, LETMD1, ZNF692, KLHL17, TYSND1, CLASRP, KRI1, GIGYF1, RASAL3, TLE5, RNPEPL1, SIRT7,
ZNF513, DNAJC4, CSNK1G2, PLA2G4B, PITPNM1, PTOV1, KLHDC4, ARHGEF1, ZNF76, INTS11, RHOT2, PPP1R12C, CAPN10, PPP6R1, ATP13A1, ABCA7, PELP1, TRMT1, ANO9, SAP25, SYMPK, HEXD, IL11RA, POLRMT, ANKZF1,
ENGASE, DPH7, CDK11A, PPAN, GRIPAP1, SCNN1D, TSC22D4, SRRT, CIRBP, ZNF276, ANKRD13D, UBE2J2, STX4, LRSAM1, FCHSD1, CPSF4, CDK5RAP3, FHIP2B, CDC16, TUBGCP6, TBC1D10C, ILKAP, ACAP1, NFKB2, RNF220,
LMF2, ARHGAP4, DDX51, ATAD3B, DMAP1, CCDC154, ZBTB48, CAPS, GMEB2, RNF31, LZTR1, WDR6, ZNF783, BRD9, LRRC45, TRADD, TRIM11, CLK2, LEMD2, SH2B1, MAN1B1, PPIL2, TMEM175, SUGP1, MAP4K1,
HAGHL, RGS14, MAPK8IP3, ARRDC2, PABPN1, CHKB-CPT1B, TMEM86B, ZNF707, SH3GL1P3, KMT2B, MAP3K10, TMEM259, FAM193B, FO538757.1, PIDD1, FZR1, FBRSL1, GTPBP6, PRR14, POLM, FKBP8, CPT1B, PPM1M, ZBTB17, CC2D1A,
SAFB2, CTBP1, WASH6P, LMTK3, TNFRSF14, TAF1C, SYTL1, PPP6R2, UBA7, CCDC78, ZCWPW1, CCDC159, STAT6, DUS1L, AKAP8L, ACP5, SNAPC4, DPP7, SLC29A2, IKBKB, AUP1, FBXO44, ABTB1, TRMT2A, SGSM3,
NISCH, AHSA2P, ALDH16A1, EVL, ANXA11, FUS, ABHD17A, AKAP17A, OGFR, DNM2, WASH3P, AGER, CHKB, GRK2, PARD6A, NPEPL1, SLC12A9, PCED1A, GDPD3, TJAP1, USF2, PAN2, CAPRIN2, DENND4B, ZNF653,
INPPL1, KAT2A, RANBP3, CARMIL2, TRA2A, FAAP20, PYCR2, DEF6, DPEP2, NELFB, CNOT3, USP20, INO80B, MAP4K2, SMYD5, CXXC1, MSL3, D2HGDH, ACTR5, ARHGAP45, TMC8, FASTK, PRKD2, B4GALT7, SLC35H1,
CDK5RAP1, C2CD2L, AMDHD2, CCNL2, NAT9, MIGA2, TNK2, USF1, TBC1D17, R3HDM4, ZNF517, GNB2, FMNL1, PRCC, NLRP1, TCF25, MIB2, SHARPIN, SH3GLB2, PARP6, CCM2, AKAP8, NSUN5P1, HLA-F, DUS3L,
CDK11B, SPG7, MAPKAPK2, STX16, ATRIP, KRABD3, PABPC1L, LIMD2, WASH2P, CCDC9, CCAR2, PSD, RXRB, LUC7L, U2AF2, PARP10, DENND1C, LLGL2, SIPA1, TRAPPC14, TP53I13, TUT1, WASH7P, CARS2, GHDC,
ANKRD23, ARFGAP1, RBM6, RPL28, TAB1, RELL2, UPK3BL1, KIFC2, ANAPC2, MUTYH, LPAR2, MLLT6, APBA3, NSUN5P2, TTC13, PARP12, GSDMD, INPP5E, MRPS25, EIF2D, UBTF, FBRS, AP5Z1, MAP3K14, KAT8,
CHERP, TGFB1, NFKBIB, LDB1, PHRF1, VASP, SIGIRR, ZNF266, MARCHF9, IFT27, RNF167, LPCAT4, SPI1, POU6F1, C11orf68, TBKBP1, TRABD, GSTK1, LRRC56, RSAD1, YJU2B, NFATC2IP, ARRDC1, ZNF18, REXO1
